organ growth
Drosophila melanogaster, Gene Ontology annotations

The increase in size or mass of an organ. Organs are commonly observed as visibly distinct structures, but may also exist as loosely associated clusters of cells that function together as to perform a specific function.

Identifier: GO:0035265
Parent terms: is a multicellular organismal process; is a developmental growth
Aspect: biological process
Evidence codes: IDA direct assay; IMP mutant phenotype

Genes annotated directly (2):
- bi (bifid): involved in, IMP PMID:18171611
- hpo (hippo): involved in, IDA PMID:22555454
